Organism: Homo sapiens
Source: Harmonizome dataset COMPARTMENTS Curated Protein Localization Evidence Scores
Set type: cellular component
Association: protein-cellular component associations by integrating evidence from manual literature curation
Measurement: association by literature curation

Genes (455):
RDH14, HEXA, HEXB, VAMP7, VAMP8, NAGA, SNAP23, LITAF, NEU4, NEU1, ARSB, ARSA, PPT2, SFTPD, ARSG, SLC26A11, C9orf72, TNFAIP3, DNASE2, GPLD1, TMEM63A, SLC30A2, HLA-DPB1, SCARB1, VPS18,
VPS11, HYAL3, HYAL2, HYAL1, UNC13D, RPTOR, RAB14, SCARB2, SQSTM1, DRAM1, DRAM2, AP3D1, SLC15A3, MARCHF1, MARCHF3, TMEM175, MARCHF9, MARCHF8, GAA, GBA1, CLN5, ABCA2, TPP1, SPACA3, SPPL2A,
SPPL2B, SPHK2, HLA-DPA1, CLCN7, CLCN6, MEAK7, FLOT1, CLN3, RAB7A, ANPEP, GGH, PGAP6, PRCP, NAGLU, MANBA, GALC, CLCN5, MPO, STX7, UVRAG, MCOLN1, CD63, CD68, KCNE2, KCNE1,
SPNS1, RAB2A, STX3, NAPG, ZFYVE26, TPCN2, HLA-DRB3, HLA-DRB1, HLA-DRB4, HLA-DRB5, GNAQ, SLC44A2, IDUA, CD74, CYB561A3, BCL10, TMEM9, EGF, SLC11A2, IDS, CP, AP3B1, STARD3, TRIP10, TLR3,
PI4K2A, ACP5, ACP2, GLA, ACP3, HLA-DRA, PRSS16, DEPDC5, STXBP2, NSF, FASLG, AP5M1, MIOS, VASN, ABCC10, SLC2A8, DPP4, TMEM106B, VPS16, GM2A, HPS4, TMEM192, MFSD8, ARL8B, ARL8A,
ATP6V1G1, LAMTOR4, LAMTOR5, LAMTOR1, LAMTOR2, VPS33B, VPS33A, HPSE, ANXA11, CD164, AP5S1, MYL11, FNBP1, MYO7A, NAPSA, ATP6V1D, ATP6V1A, ATP6V1H, ENPP1, ATP11A, ATP11C, PCYOX1, ADA, CD1D, CD1E,
CD1B, ENPEP, FUCA1, RAB9A, IFITM3, RNF13, SRC, RMC1, TMEM97, GNAI3, GNAI1, RRAGD, RRAGA, RRAGC, RRAGB, GUSB, RILP, LIPA, DNAJC5, RNF152, ATP6V1B2, NCSTN, AHNAK, VPS41, VPS4B,
ATP13A2, CTBS, AGA, GNB2, TMEM165, TYR, WDR11, CXCR4, CXCR2, AP3M1, DNAJC13, WDR48, WDR41, ITM2C, TCIRG1, MFSD12, SLC12A4, SLC29A3, ATP6V1E1, SLC35F6, HGSNAT, CALCRL, SLC17A5, STK11IP, ECE1,
SMPD1, GLB1, ANKFY1, PPT1, SPG11, ATP6V0A2, ATP6V0A4, LDLR, PCSK9, GNA11, GPR143, RNASET2, TMBIM1, TECPR1, STARD3NL, GNS, CTSS, CTSZ, CTSF, CTSD, CTSC, CTSB, CTSA, CTSO, CTSL,
CTSK, OCA2, CTSH, PLD1, TPCN1, ABCB9, RAB5C, RAB27A, HCK, VTI1B, P2RX4, COL6A1, GALNS, GDAP2, HLA-DQA1, CHIT1, IFI30, HLA-DOB, HLA-DOA, LRP2, UBA52, ATP6V1C2, FYCO1, NPC1, HLA-DQB3,
LNPEP, LAMP1, SGSH, SLC36A1, SIDT2, LAMP2, ATP6V1C1, GNB1, LAMP3, ATP6V0C, MAN2B1, HLA-DQB1, ASAH1, HLA-DMA, PDGFRB, AZU1, CTNS, GNB4, ATP6V0D1, VPS39, VPS35, MTOR, TMEM59, M6PR, SLC66A1,
GLMP, RAMP2, LRRK2, ARRB1, PLA2G15, HLA-DQA2, GPC6, DAB2, ANKRD27, KCNQ1, GPC5, VCAN, ACAN, TOM1L1, RAMP3, OSBPL1A, HPS1, ANXA6, CTSV, AP1B1, DEFA1B, USP4, PIK3CG, USP6, BGN,
TCN2, BLOC1S1, AP2M1, CRHBP, NCAN, DEFA3, SDC4, VMA21, PLEKHF1, LAPTM5, DCN, SDC3, SDC2, SDC1, USP5, ANXA2, CD34, DEFA1, PIK3CD, TXNDC5, TMEM79, TRIM23, OGN, VAMP4, NPC2,
LUM, HLA-DMB, FMOD, SRGN, AP1S2, KERA, DAGLB, PSAP, AGRN, PRF1, CSPG4, GC, AP1G1, AP1S1, STS, TIAL1, CPQ, CUBN, CSPG5, UNC93B1, CBLIF, ADRB2, AP1S3, HLA-DQB2, LGMN,
HSPG2, NCF2, NCF1, NCF4, CHID1, BCAN, RAB12, OMD, TLR9, TLR8, TLR7, PRELP, GPC4, ADAM8, NCF1C, S100A13, SLC15A4, OSTM1, AP1M2, AP1M1, GPC1, GPC2, MYO6, GPC3, SNCA,
MLC1, LMBRD1, NAAA, DNASE2B, CCZ1, HAP1, SLC7A14, DPP7, PNPLA7, TSPAN1, SLC48A1, PIP4P2, RNASE2, AKR1B10, IGF2R, PLBD1, PLBD2, ZNRF2, CCZ1B, ZNRF1, GIMAP5, ANK3, ABCA5, MMD, TMEM74,
PLA2G4E, PLA2G4F, TM9SF1, DOC2A, NBR1, PIP4P1, PRDX6, GPR137B, FUCA2, RUBCN, ARSD, IL4I1, VMA22, SIAE, LRBA, KIT, EVA1A, PEBP4, SORT1, ELAPOR1, SLC11A1, MARCHF2, PSEN2, SLC49A4, SNX16,
PSEN1, EPDR1, PLA2G3, VPS36, MAN2B2, GOT1, HRG, GABARAP, LAT, LAT2, STX8, CPLX2, PAX2, ADORA3, AQP2, PSAPL1, PON2, GJA1, BTK, YWHAZ, CST3, ASS1, SFTPB, SYT7, FGFR3,
RNF19B, CAT, RASGRP1, NPPA, LYN

Gene set: lysosome
A small lytic vacuole that has cell cycle-independent morphology and is found in most animal cells and that contains a variety of hydrolases, most of which have their maximal activities in the pH range 5-6. The contained enzymes display latency if properly isolated. About 40 different lysosomal hydrolases are known and lysosomes have a great variety of morphologies and functions. (Gene Ontology, GO_0005764)
